GO term: DNA binding, bending
Species: Gallus gallus
Database: Gene Ontology annotations
Description: The activity of binding selectively and non-covalently to and distorting the original structure of DNA, typically a straight helix, into a bend, or increasing the bend if the original structure was intrinsically bent due to its sequence.
Identifier: GO:0008301
Synonyms: DNA bending activity; DNA bending involving DNA binding
Parent terms: is a DNA binding
Child terms with annotated genes: non-sequence-specific DNA binding, bending (3)
Aspect: molecular function
Evidence codes: IDA direct assay; IEA electronic annotation; ISS sequence or structural similarity

Genes annotated directly (5):
- HMGB1 (high mobility group box 1): enables, IDA PMID:11080451
- HMGB2 (high mobility group box 2): enables, IDA PMID:11080451; IEA; ISS
- HMGB3 (high mobility group box 3): enables, IDA PMID:11080451
- TERF1 (telomeric repeat binding factor 1): enables, IEA
- TOP2A (topoisomerase (DNA) II alpha): enables, ISS

Further genes annotated to more specific terms (2):
A0A8V0YVC0, PARP1
